# Klf1 (Kruppel-like transcription factor 1 (erythroid)) (part 2 of 2)

Organism: Mus musculus
Source: TFLink, small- and large-scale evidence

Targets, continued:
Ebna1bp2, Eif4a1, Sdcbp, Eif2b5, Zfp426, Rfc1, Emc6, Ndufaf4, Clock, Lrrc34, Mocs1, Tigd3, Kpna1, Trip4, Esyt1, Arid4a, Chic2, Ddx46, Zbtb25, Osbpl1a, Brca1, Baiap2l1, Prpf19, Lrrc28, Sesn1,
Elmo2, Ap2b1, Wdr91, Cpt2, Tars2, Kctd5, Alkbh5, H2ac10, Atp8b5, Dnajc19, Zfp143, Etnk1, Cilk1, Cspp1, Hs2st1, Lmbr1l, Nop56, Cntd1, Psma1, Rnf126, Sirt1, R3hcc1, Alg8, Kcp, Gpc2,
Cdc7, Myo1c, Mkks, Gp1bb, 4931422A03Rik, Scaf8, Palb2, Vmp1, Scaf1, Atad2b, Baz1a, Nsd2, P3h1, Ubald2, Prr14, Aph1c, Ncbp1, Epha5, Esf1, Cdh15, Ogfrl1, Dhx8, Prmt7, Ndufaf5, Cyb5b,
Fyco1, Ccdc157, Cpeb2, Add2, Gm5464, Ptp4a1, Mettl16, Phf6, Agap3, Cdc20, Kbtbd8, Fbxl19, Unc13b, Cdk5r1, Eif2s3x, Isoc1, Rps6ka3, H1f3, Plag1, Pbx4, Cep95, Osbp2, Bnipl, Ehbp1l1, Elf2,
Ell, Scfd1, Mki67, Cfap298, Rnf167, Klf10, Misp3, Akt2, Akr7a5, U2surp, Rraga, Ppp2r1a, Fancc, Angel2, Tnfaip2, Rnf8, Cdh24, Anapc7, Dcaf10, Msto1, Klhl7, Rbpms2, Cacna2d2, Rnf25, Zfyve16,
Ormdl2, Map3k3, Idh3a, Mettl8, Pabpc4, Taok1, Ube2g1, Cul3, Pofut1, Ggt7, Zfp526, Thap4, Sdhc, Dtymk, Arnt, Arl2, Smarcd2, Adk, Tmem43, Rom1, Rere, Tcea1, Trmt10a, Morn1, Herc2,
Smim24, Eif4a2, Rpl3, Sap30, Trak1, Tubb3, Dennd2c, Zfp639, Uggt1, Rnf44, Ing3, Pfkfb2, Hif3a, Slc2a1, Svip, Mapk7, H2ac22, Pdap1, Tedc2, Cdnf, Slc38a10, Arpc4, Gpx1, Plekhb2, Mgll,
Mageb3, Ift74, Larp7, Golga5, Azi2, Tmem131, Rbck1, Rnf13, Ccp110, Gtpbp1, Edn2, Cast, Atpaf2, Ube4b, Mplkip, Afg3l1, Cox19, Slc26a11, Fos, Abtb2, Slco2b1, Arid3b, Uqcrq, Mroh8, Znhit6,
Rpl11, Pttg1ip, Ang, Cdc27, Hibch, Arrb1, Iba57, Golgb1, Ptrh2, Lamtor3, Mindy2, Vps13d, Pitrm1, Rpgrip1l, St7l, Kdm3a, Apba1, Srgap2, Cop1, Trip10, Gm10941, Ccndbp1, Jkamp, Zfp446, Gm20458,
Mlxip, Higd1a, Rpl35, Foxn2, Bag1, Txndc11, Tax1bp3, Rapgef1, Hrh3, Atl3, Hnrnpl, Zfp619, Adrb2, Adam17, Tnfrsf13c, Hist1h2ap, Cnot12, Ints7, Hdgfl2, Steap3, Klhl15, Rnf169, Alg11, Cdkl1, Cdiptos,
Cd59b, Tsc2, Eef1akmt4, Ccdc82, Klhl35, Lsm11, Rab5c, Irf2bpl, Oscp1, Mpp1, Mknk1, Uba2, Asxl1, Cdc25b, Ago3, Arhgef40, Rexo2, Gcat, Ankle1, Sec24d, Ints5, Srsf11, Comtd1, Fmc1, Tube1,
Atrip, Cmpk2, Slc44a1, Pbrm1, Tars3, Pkig, Gpr19, G3bp2, Npepps, Nr2e1, Tram1, Srpra, Nrbp2, Myl6b, Supt5, Eif1ax, Cdc20b, Sgca, Pgpep1, Plp2, Cers2, Asph, Ccnf, Zfp142, BC034090,
Atmin, Lgals8, Rsad1, Kiaa0895, Casp8ap2, Odc1, Hdgf, Yars2, Ppp1r18, Stxbp4, Kremen1, Rars2, Pnkp, Dnajb6, Dpysl2, Fkbp2, Rbis, Ddx19a, Pa2g4, Ric8a, Triap1, Trappc2b, Sucla2, Acvr2b, Tsc22d4,
Srp68, Creb3l1, Mapda, Szrd1, Nelfb, Hps6, Rpl23a, Cd164, Trim65, Slc43a1, Pradc1, Jpt2, Kntc1, Babam2, Atg13, Rhot2, Rab4a, Tspan15, Cpne3, Rpl28, Pgls, Ints9, Slc16a6, Stk25, Tcta,
Traf4, Fnbp4, Tbc1d14, Haus3, Borcs6, Paqr4, Fam227b, Exd2, Renbp, Ndufs8, Nr4a1, Cyb5r1, Large2, Gstm2, Dnm1l, Rpusd4, Sec16a, Polr2j, Dars1, Knl1, Rab11a, Tspan18, Fmo5, Nipsnap2, Nol9,
Casc3, Mthfd1, Cyb5d2, Rpl36a, Uba7, Ppfia3, Fh1, Septin8, Isyna1, Wdr44, Sec23b, Relb, Rpp25l, Gmfb, Clcn2, Actr3, Eed, Wnk4, A730061H03Rik, Ccnl1, Commd1, Gadd45g, Mrpl55, Sf3a1, Polr2f,
Lyrm1, Xpo6, Bud13, Pfkfb4, Znhit1, Sipa1, Cep68, Selenot, Ptbp3, Nol6, Avpi1, Mapk9, Mtfr2, Vegfa, Ap5z1, Dmtn, Hebp1, Megf8, Cebpa, Styxl1, Cers5, Tmed2, Sdhaf4, Myo3a, Churc1,
Rbm12, Yju2b, Prelid3b, Fstl3, Vps33a, Spns2, Emc8, Wipi2, Nynrin, Pigq, Ncoa4, Spg11, Nr6a1, Wdr48, Rybp, Gpr135, Aar2, Rock2, Specc1l, Ddias, Sqle, Rab3il1, Elob, Crtc2, Senp3,
Smim5, Cep57l1, Maco1, Sox12, Phb2, Grpel2, Aebp2, Ctdsp1, Serpinb6a, Ercc4, Fhod1, Vegfb, Adar, Odad3, Map1lc3a, Kpna3, Snrpg, Gm20390, Slc12a6, Scaf11, Chfr, Ino80e, Hint3, Actr10, Tas1r1,
Tfeb, Ccdc107, Lypd3, Mims1, Mt1, Gm9945, Ppm1g, Eny2, Fbxo11, Tmem168, Fam124a, Lrrc4b, Ahcyl2, Nudt8, Chmp2a, Adipor1, Ska3, Ip6k2, Capza1, 2310057M21Rik, B4galt3, Kif1c, Pi4kb, Cux1, Ptcd2,
Plxna2, Desi1, Tmem131l, Rps25, Ppm1f, Fgfr2, Washc2, Zc3h8, S100a6, Ahsa2, Rplp2, Luc7l3, Fhl3, Ddx42, Uspl1, Pin1, Snrnp25, Hjurp, Mbd2, Psen2, Pde4c, Manea, Ca9, Dennd5a, Lmo2,
Carhsp1, Mier1, Ghdc, Casp2, Foxj2, Nthl1, Trp53inp2, Pnpo, Prr13, Anp32a, Fli1, Rnf123, Ogfr, Ramac, Rdm1, Dclre1a, Sstr5, Id1, Slc68a2, Pcnx3, Dstn, Fbxo47, Prpf3, Tapbp, Taf9,
Adss2, Rpl13a, Nup88, Timm8b, Dpy19l4, Idi1, Mrpl52, Ifngr2, Dtl, Tmem214, Pim3, Gtf2b, Pard3, Map2k4, Rbm15b, Tst, Septin7, Nmnat3, Paqr7, Wdfy1, Dnm2, Scap, Ppp1r2, Atl1, Pacsin2,
Dhx37, Rab5a, Exosc7, Zfpm1, Tbxas1, Helz2, Nap1l4, Rnf168, Fras1, Gls2, Ski, Cpsf1, Tcerg1, Ccsap, Psmd9, Aldh6a1, Helq, Mios, Blvrb, Gm11175, Msi2, Mtnd5, Tpbgl, Diablo, Vti1b,
Polr3e, Drg1, Tpst1, Znfx1, Ten1, Marchf5, Kcnh6, Cyb5d1, Mbd5, Rara, Clptm1l, Wdr90, Ccdc163, Slpi, Cyp4f40, Psme2, Gins3, Bckdk, Mtmr6, Myl6, Garnl3, Fbxw9, Tipin, Mrpl36, Rassf2,
Ptch2, Bri3, Snrpe, Cep170, Mppe1, Nup37, 4930524J08Rik, Khdrbs1, Klhdc4, Dusp5, Farsa, Aunip, Abcb9, Lingo1, Decr1, Psenen, Ncln, Ciz1, Cox20, Mavs, Sae1, Atxn2, Appl1, Tsc22d1, Lrrc8d,
Wdsub1, Asb15, Dnajb5, Commd3, Mphosph10, Cdk20, Atraid, Vps51, Piezo1, Ptpn2, Spns1, Tfdp2, Pwwp3a, Fbxo31, Cdkl2, Rnf14, Gpcpd1, Immp1l, Tnrc6a, Nln, Atp8a1, Zfp768, Yif1b, Rap1b, Lbx2,
Ypel4, Pafah1b3, Sgcb, Cep120, Zbed6, Nt5m, Tgm2, Ikbkg, Atxn7l2, Cenatac, Insl6, Zfp553, Pomgnt1, Cep70, Lcorl, Cep85, Akirin1, Htatip2, Ndufb8, Hadha, Ift25, Cpsf6, Rmp64, Gins4, Eno1,
Suox, Stk4, Bysl, Lrrc51, Abcb10, Myo1d, Il4i1, Echdc3, Srd5a1, Tmem220, Klf13, Psen1, Serhl, Foxm1, Rab13, Nfkb2, Cep76, Smarce1, Add3, Rpsa, Phykpl, Gm10717, Bscl2, Map4k2, Itpa,
Nme2, Tspan14, Fam3a, Fbh1, Mxi1, Upf3a, Mtch1, Fignl1, Tssk6, Snx11, Tbc1d8, Tubgcp6, Dock5, Bms1, Sir2l1, Pakap, Mettl6, Kat6b, Pdcd2l, Grik5, Ltn1, Tfg, Tmed6, Hspa4l, Kalrn,
Mrpl42, Dcaf17, Rab14, Atad3a, Zmiz2, Gm5617, Mrps18c, Gmpr, Lpin2, Fdxr, Glce, Pcbd2, Agbl5, Stra6, Poln, S100a13, Rpp40, Tcof1, Sdccag8, Pla2g6, Btbd2, Ift20, Smc4, Itpka, Fsip1,
Atp5pf, Anp32b, Fcho1, Zglp1, Nat9, Zfp513, Inpp5a, Rpl18, Recql, Stt3b, Wdr83, Hmgxb3, Thbs3, Crem, Safb2, Fdx2, Cchcr1, Fam76a, C8g, Isca1, Ap5s1, Klhl26, Nt5c, Slc25a28, Alad,
Tmem242, Ehhadh, Fbxl20, Gbe1, Trpm7, Ezh1, Smtnl2, Cnn2, Tmem126a, Dnaja3, Slain2, Rcor3, Sema3b, Gm29427, Prpf38b, Hexa, Dcun1d3, Tdp2, Mtmr4, Ptgr3, Tfip11, Top3b, Nbeal1, Pitpna, Stx1a,
Iqgap1, Kcmf1, Clic4, Atp5f1b, Dll1, Vdac2, Cblb, Exosc5, Sf3b1, Herc1, Lck, Zfp692, Cdca3, Hinfp, Naa38, Ell2, Fkbp1a, Phldb1, Crebl2, Polr2h, Anapc15, Pafah1b1, Septin11, Vmac, Nfix,
Tial1, Bzw1, Ccdc57, Smu1, Cmip, Tmem11, Nol7, Prrt2, Tor2a, Cisd3, Peli1, Bik, Cpped1, Tinagl1, Tnfrsf14, Aldh4a1, Dnajb9, Sack1d, Tex264, Dnaaf5, Sp4, Sel1l, Rab24, Tyw3, Fhip1b,
Snx14, Smpd5, Zfand2b, Ppp1r14a, Tank, Brix1, Msh5, Tgfb1, Nfu1, Ost4, Slc8a2, Tm7sf2, Cnih3, Mex3d, Ak5, Pign, Smim13, Wdr37, Slc17a5, Wbp11, Incenp, Ankrd39, Cpeb1, Dalrd3, Snrpa,
Ecd, Brcc3, Npc1, Kdm5a, Ddx21, Mapkbp1, Ikzf5, Uap1, Ccser2, Reep1, Phf23, Bmp2k, Casp9, Siral2, Cfap206, Pwp2, Gstcd, Rmi1, Hprt1, Spryd7, Asns, Wdr70, Psmc1, Serinc4, Ubxn1,
Pigo, Rock1, C1d, Pxk, Tnfaip1, Srsf9, C2cd5, Tasor, Ddx23, Metap1, Ca2, Qrsl1, Ncf4, Zfp518a, Fech, Pdk2, Nxn, Zkscan3, Ptpn4, Guk1, Cacnb3, Aff1, Dnajb1, Btg2, Ccdc138,
Calm2, Tmtc3, Ing2, Ufsp2, Slc66a1, Gpr157, Pigv, Siva1, Pgc, Tsn, Tzmp1, Bbs4, Khdc4, Relch, Wdhd1, Rint1, Ciao1, Rngtt, Mcoln1, Tmem161b, Eml3, Hps5, G430095P16Rik, Sec63, Grk2,
Tppp3, Prkag1, Susd6, Spsb1, Chchd3, Otud3, Nupr1, Gen1, Caskin2, Asap1, Ube2g2, Mrpl10, Ntmt1, Hspa2, Zfp592, Cept1, Tprkb, Mapkapk5, Aamdc, Fkbp1b, Cln8, Tead3, Secisbp2, Acot8, Atf7ip,
Erp44, Astl, Rhog, Cluh, Umps, Cdc42ep2, Ptger1, Csnk1a1, Rab40b, Kctd13, Nip7, Kiaa0100, Parp11, Mnd1, Cct8, Zyg11b, Casp6, Ube2b, Atp1b2, Polg, Prdm15, Zc3h11a, Flt3l, Mpz, Recql4,
Ttc17, Stam2, Eaf2, Coro1b, Gba2, Mcrs1, Hyou1, Sfxn3, Aurkb, Shld2, Sod2, Setd1b, Wbp2, Snx4, Kdm2b, Dmpk, Gnpat, Zfand5, Arid4b, Rasl11a, Tmem87b, Qtman, Rad51, Sun1, Zbtb7a,
Sppl2b, Scyl1, Tdrd7, Prepl, 2610318N02Rik, Sec14l1, Rpl22l1, Acot7, Gale, Nrdc, Nek9, Kctd7, Dbr1, Tsc22d2, Gm2a, Sprtn, Chchd1, Pou2f1, Ubxn4, Senp5, Fam8a1, Ctps1, Nufip2, Sdhaf3, Pikfyve,
Sbf1, Rad52, Oxld1, Numbl, Nsmce3, Sdf2, Grk5, Rps15, Mrpl51, Dhx29, Wasf2, Gnai3, Vopp1, Mxd3, Stil, Strip2, Fbxo48, Ankrd54, Mdk, Fhip2b, Cables2, Spata33, Eef1akmt2, Ankrd50, Tmbim1,
Lrrc14, Foxk2, Hmga1, 4933424G06Rik, Nt5c3, Rsbn1, Tut7, Nhs, Arap1, Nup205, 9130008F23Rik, Ttc39d, Vasp, Tef, Ndrg4, Pheta1, Sh3bp5l, Mycbp, Tmco1, Nabp1, P2ry2, Stkld1, Arpc5, Hmgn2, Itfg1,
Fhdc1, Pi4ka, Pofut2, Psma7, Sub1, Ttyh2, Erlin2, Isy1, Arl4a, Mccc1, Acsf2, Inhba, Lmnb1, Kbtbd2, Cd2bp2, Mdc1, Cnot6l, Champ1, Mknk2, Nt5dc3, Trappc13, Dedd2, Mief1, Slc30a1, Rps6,
Niban2, H2ac11, Birc5, Oxsm, C2cd3, Gpaa1, Sema3f, Sufu, Spryd4, Agtr1a, Pi4k2b, Slc4a1, Parp4, Maip1, Nmd3, Crebzf, Ostf1, Zdhhc5, Slc8b1, Hexd, Polr3d, Tmx4, Prpf38a, Amz2, Gtf3c6,
Ddb1, Maoa, Ndufb4, Chd1l, Sf3a3, Atf1, Polr2a, Dnpep, Hook2, Adra2b, G2e3, Suclg2, Ralgps1, Nphp3, Togaram1, Tatdn3, Nusap1, Lrfn4, Kif11, Insrr, E2f1, Vwa8, Mrpl43, Kbtbd7, Uba52,
Ccdc88c, Prdx4, Mtnd1, Brpf1, Rab6a, Snn, Bnip2, Pex10, Cse1l, Nup54, Gpt, Sdha, Fto, Oaf, Paf1, Trappc12, Azin1, Pou5f2, Pex16, Il11ra1, Ctnnb1, Zmym1, Ubtd1, Uqcc5, Dennd4b,
Scp2, Sppl3, Kcnip2, Frg2f1, Supt20, Gatad2a, Tmem205, H2bc22, Zfp583, Ddx3x, Reps2, Mgarp, Elof1, Espn, Usp22, Patz1, Rps26, Tprg1l, Hnrnpk, Ralgapa2, Ppwd1, Klc2, Adam33, Gpd2, Cspg5,
Slc35a3, Zfp82, Sec61b, Itgb3bp, Cherp, Ubxn7, C730034F03Rik, Kif9, Ctbp2, Fchsd2, Lamc1, Arpc5l, Timeless, Mettl23, Fbxo30, Cd82, Ints12, Dctn5, Tcf12, Usp10, Tmem129, St13, Cisd2, Drap1, Flvcr1,
Drc4, Optc, Mllt3, Tmem65, Inf2, Srrm2, Zfp26, Tmem68, Arel1, Nags, Slc12a9, Pstpip2, Apol8, Nbr1, Anapc10, Eef1akmt1, Snap29, Cyhr1, Kif18a, Tnip1, Arhgap29, Pgrmc2, Atp5f1c, Asic3, Myo19,
Zcwpw1, Socs3, Mblac2, Cryzl2, Aurkaip1, Coa6, Usp45, Ehd1, Wdr33, Plekho2, Ccdc47, Kctd10, Slc41a1, Orc5, Caprin2, Stard10, Chrac1, Vps26a, Cep164, Rpl13, Inca1, Slc4a11, Nav2, Abt1, Pld2,
Kif1b, Yipf3, Map4k5, Stx2, Dera, Cdk5, Prkdc, Herpud1, Nin, Slc35h1, Cenpn, Llgl2, Slc25a17, Cbl, Npnt, Edc3, Lrrc42, Dhx32, Capn5, Rragd, Wee1, Dmtf1, Anapc11, Drc7, Zng1,
Stxbp3, Max, Atpaf1, Cbx4, Npm3, Klhl25, Sfxn2, Ap1s1, Kansl1, Tti1, Nck1, Dusp16, Cst3, Mcur1, Vps53, Taf5l, Grina, Pnpla8, Rpl17, Aldh9a1, Amdhd2, Cyp2s1, Fam90a1b, Pigc, Mrtfa,
Kidins220, Dgke, Kmt2a, Raver1, Ndufs3, Dok4, Lrrc75a, Mtrex, Sun2, Erp29, Rab42, Aen, Rab7, C1galt1, Kiaa1522, Prkar2b, Coq8a, Dop1a, Stard6, Chp1, Cyp20a1, 1810062G17Rik, Tmem53, Huwe1, Adgrl1,
Ercc6l, Terf1, Hagh, Xrcc1, Gak, Traip, Pard6a, Zbtb37, Gpc4, Smarcc2, Morc2a, Hpcal1, Kcnn4, Rps8, Nvl, Ccnb1, Irak4, Riok2, Xrcc3, Gm42878, Rbx1, Gm20532, Sertad2, Smarcb1, Per1,
Kri1, Secisbp2l, Fzd5, Snx1, Wdr4, Stx11, Kctd21, Actr1b, Ap5b1, Prex1, Ankrd46, Espnl, Map3k6, H2bc21, Mmab, Szt2, Efna1, Slc25a10, Supt16, Garre1, Tspan4, Anapc5, Vps28, Zcchc4, Sft2d2,
Ap1m1, Scoc, Ubc, Serpinf1, Rbm14, Gcnt4, Ctxn1, Sat1, Unc50, Ptpn1, Tmem258, Tmem19, Plekhg2, Sptbn4, Slf1, Kdm3b, Tiprl, Tmem167b, 4930404H24Rik, Mcl1, Tmem135, Rnaseh2c, Tra2b, Fam216a, Srd5a3,
Pds5a, Mettl25b, Smad6, Ypel5, Lemd3, Twnk, Zc3h18, Letmd1, Dnttip2, Rnf115, Ehmt1, Zkscan1, Ckap2l, Uros, Ngdn, Txnrd2, Rnf19a, Pdia3, Plrg1, Yars1, Urb1, Stx7, Ccdc24, Gskip, Psmd4,
Ticam1, Siae, Qrich1, Med12, Ccdc159, Trim37, Icam4, Lims1, Tubgcp2, Tet3, Nudcd2, Chid1, Zbtb38, Tnnt2, Akirin2, Fam117b, Mtmr12, Khnyn, Dlx1, Rnase4, Msmo1, Rab3b, Ikbip, Mical1, Trim14,
H2ac6, Kbtbd6, Ndufv3, Txn2, Fam53b, Cars1, Kazald1, Kdm4a, Kbtbd12, Zfp593, Erc1, Zfp708, Trp53i13, Virma, Dctd, Tubd1, Ppm1a, Med16, Nol4l, Cdyl, Grcc10, Washc5, Dnajc8, Zfp346, Ubap1,
Dok1, Mcm3ap, Lrrc8e, B3gnt7, Ccbe1, Nrm, Pml, Fkbp8, Cops9, Ubr5, Arf1, Prcp, Atp8b2, Me1, Mta2, Mettl15, Pak2, Gng8, Selenok, Slc43a2, Cnnm2, Pik3r2, Nucleolin, Pias1, Drc8,
Tfb1m, Nudcd1, Dpp7, Cdv3, Pcgf1, Ube3c, Ndufb2, Asl, Klhl20, Afmid, Iars2, Gtf2h3, Pdik1l, Fbxw2, Hacl1, Psme3ip1, Ppp1r12a, Strn3, Nemp1, Spg7, Ranbp3, Acer3, Dipk2a, Cttn, Rab3ip,
Klf8, Tnk2, Fbxo44, Cercam, Spata1, Tctn1, Anapc16, Cpap, Ddx24, Sinhcaf, Xrcc6, Lgalsl, Hmmr, Paqr5, Eif3a, Usp2, Lpcat3, Snx5, Eif5, Aurka, Cox4i1, Ilk, Rpa1, Dennd4c, Tatdn2,
Stx5a, Pycr1, Tnfrsf21, Arap3, Pjvk, Mnt, Brd9, Tekt2, Parpbp, Maml1, Cdc42se1, Shoc2, Rhot1, Cirbp, C2cd2, Wdr18, Pnrc2, Ap1ar, Smyd4, Derpc, Gtpbp6, Thoc1, Ttc13, Cmc2, Tex2,
Camsap1, Cct6b, Slc30a6, Sphk1, Acy1, Znrf2, Gpatch2l, Gatd3a, Ugp2, Tmem184a, Nol11, Hsdl2, Nab1, Bccip, Ergic3, Pts, Man2c1, Prkab2, Fntb, Sin3a, Zfand3, Mims2, Rusc2, Pbx2, Slc25a2,
Slc17a7, Papolg, Pole4, Abi2, Evi5l, Zfp707, B3galt4, Tlnrd1, Txnl1, Bace1, Snx6, Cntn2, Edem2, H2az1, Zcchc8, Cdkl5, Polr3g, Nol12, Frs3, Naga, Kat7, Osbpl9, Crip2, Fam72a, Spsb2,
Tnfaip8l1, Ptch1, Mtss1, Echs1, Gsk3b, Crybg2, Ap2m1, Acox1, Esco1, Pinlyp, Bcl2l1, Rps15a, Ankzf1, Derl3, Zrsr2, Mrpl34, Tmc8, Zfp821, Ppp2r3d, Ncapg, Ufsp1, Creld1, Bahcc1, Decr2, Map2k2,
Cbll1, Mybpc3, Gm26920, Tmem240, Sgo2, Csnk1g2, Xpnpep3, Camta1, Zfp106, Fbxw11, Dact3, Klhl28, Nrtn, Rprd1a, Mat2a, Man1b1, Tlcd3a, Ykt6, Gmnn, Wrn, 4930519P11Rik, Akap13, Nsmce2, Ndufs1, Sugp2,
Atosb, Zfp444, Yae1d1, Dhcr7, Cops7a, Nek2, Pex12, Arid3a, Poglut2, Bacc1, Vps35, Zfas1, Wdr3, Med8, Gk5, Dnajc10, Oaz2, Gstz1, Rrp36, Ltv1, S100a4, Tnfrsf25, Taok3, Nr1h2, Edrf1,
Nup107, Dram2, Chek2, Trmu, Spryd3, Gnl3, Crnkl1, Fam187a, Ogdh, Ppp2ca, Stk17b, Mesd, Cltc, Zmynd8, Mtnd6, Anxa5, Crybg1, Gtf3c4, Rad23a, Fbxl18, Ywhag, Tarbp2, Syt14, Ccdc66, Eif6,
Smg1, Bicd2, Nox1, Epb42, Mapk1ip1l, Abtb1, Ube2e3, Abhd4, Rrp7a, Smad7, Slc11a2, Tjp1, Cep72, Polr2e, Runx1t1, Sec22c, Pold3, Acbd4, Lins1, Cgn, Fam220a, Ass1, Sp1, Zswim1, Brd2,
Tbcel, Cachd1, Emc10, Ccdc92, Ing1, Letm1, Fen1, Ankrd26, Lasp1, Rmnd1, Tedc1, Map1a, Tbc1d13, Capn7, Zfp41, Acvr1b, Impdh2, Pdlim5, Gpr173, Dsn1, Flcn, AY074887, Mtrf1l, Cc2d1a, Ifrd1,
Sptan1, Ell3, Nr3c2, Uqcrc2, Pus7l, Dcaf12, Raph1, Fam168a, Gm37240, Kif5b, Fabp2, Pyroxd1, Cox7a2, Als2, Akr1c19, Txn1, Smarca4, Insyn1, Rnf130, Aasdhppt, Nipsnap3b, Slc39a3, Sike1, Napg, Nudt19,
Noct, Spast, Cpne7, Hnrnpdl, Ndrg2, Ube2j2, Magi3, Usp31, Lzts1, Utp23, Dlg1, Nr4a2, Asb3, Gnl2, Ube2l6, Msln, Clybl, Rab11fip2, Creld2, Cnot2, Fam89b, Stam, Rasl11b, Sptssa, Tbrg4,
Gfm1, Calm1, Map4, Coa3, Cab39, Eef1e1, Trnau1ap, Chchd2, Cic, Ncoa7, Mocs3, Pkn2, Ctdspl2, Primpol, Pex11b, Cetn2, Slc9b2, Slc36a1, Nptn, Dipk1a, Anxa4, Mgme1, Ptma, Rab10, B3galnt2,
Ccng1, Fam53c, Lrwd1, Leo1, Akap7, Pop5, Cdk4, Plaat3, Lars2, Mcat, Togaram2, Zfp688, Kif15, Dynlt1, Zscan20, Hycc1, Hace1, Cacna1h, Psmd5, Brk1, Tmem183a, Mphosph8, Gab3, Aldh2, Cdk7,
Serp1, Mxd1, Lias, Trip13, Pdcd2, Cog8, Wdr75, Pik3ca, Thap7, Dnai4, Picalm, Slc9a6, Emg1, Rrp9, Spa17, Crk, Ppp1r13b, Topors, Sos2, Aars2, Rfng, Neurl4, Rplp0, Zhx1, Rnf141,
Atat1, Lrrc40, Litaf, Stk24, Plekhh3, Tnfaip8, Zswim3, Mad2l1, Asb1, Gse1, Acd, Fam149b, Prkra, Lyrm4, Zfp341, Sys1, Mtpn, Ndufb5, Fam241a, Hmbs, Vmn1r4, Mmgt1, Lsm4, Crat, Fastk,
Bola2, Timm10b, Fam131a, Pgrmc1, Rapgef6, Dgkz, Eftud2, Ccdc122, Klhdc3, Glrx3, Cdc5l, Kmt2e, Tkt, Dna2, Ap2a1, Tubb2a, Rasgef1a, Arhgap31, Gle1, Phospho1, Wipf1, H3c2, Timm50, Trappc3, Flywch1,
Mmel1, Chaf1b, Nfs1, Ache, Nup42, Tcf3, Ahcyl1, Grb2, Spaca9, Hspa14, Trafd1, Eif3m, Nubp1, Zmynd12, Ppil6, Snrnp40, H2ac8, Epo, Pdk1, Actb, Rapgefl1, Capns1, Zfp110, Tmem191, Slc15a4,
Txndc9, Slc35g2, Mrpl39, Rpl18a, Scamp4, Rgp1, Zfp367, Ak8, Alox12, Asap2, Mettl5, Cpne6, Fbxo21, Ppp1r14b, Becn1, Adat1, Ndufa13, Taf3, Rab3d, Ncapg2, Nxph4, Rabggta, Slc12a2, Pih1d2, C1qtnf12,
Cep57, Wiz, Tyw1, Garin5a, Ino80c, Stoml2, Acat2, Atg16l2, Dnajb12, Timm21, Cycs, Rab11fip5, Naa50, Katna1, Trim24, Scarb2, Eif2b2, Axdnd1, Mvd, Rbpj, Cnot1, Nedd1, Acot9, Adrm1, Ssbp1,
Tmx2, Ctsz, Fubp1, Acad10, Cd24a, Rpl35a, Rchy1, Sptbn1, Frat2, Mtch2, Tmod1, Pus10, Dpf2, Fbxw7, Kbtbd4, Brdt, Adh5, Shprh, Bmi1, Kctd3, Eef2k, Serac1, Agk, Sgpl1, Terf2,
Isoc2a, Med1, Npc2, Gm10800, Dnajc21, Rpl38, Rrp8, Ermap, Psmb7, Elp6, Psph, Kmt2d, Pias3, Smim19, Pcif1, Mindy1, Ccnk, Myh7b, Hoxa5, Eif4h, Usp40, Zfp946, Orc3, Ankmy2, Iqgap3,
H2bc3, Dcaf13, Btg3, Mapkapk2, Zfp560, Aacs, Txnl4b, Dph1, Zbtb35, Fcf1, Thrap3, Ciart, Cars2, Stk11, Mettl25, Csnk2a2, Smox, Trip11, Sfpq, Bub3, Sec13, Cox11, Taok2, Depdc1b, Kctd18,
Agtpbp1, Abcb8, Wfdc3, Rpf1, Nr1d2, Derl1, Lmbrd1, Cpt1b, Ubqln4, Ywhaq, Mpzl1, Pms2, Tmem63b, Zc3h7a, Pdk3, Arrb2, Tmem248, Zfp574, Cdkn1b, Slc25a3, Zbtb8a, Slc66a2, Pag1, Tmem42, Sqstm1,
Brd7, Fth1, Gdf9, Ubr7, Smc2, Csf1, Gnas, Glrx5, Rnf2, Nkapl, Map3k14, Pdxdc1, Ubr3, Ahctf1, Mcfd2, Hsp90ab1, Raf1, Fpgs, Alas2, Pheta2, Eif3j1, Slc9d1, Atp6v0a1, Tctn3, Dcph1,
Naca, Lnx2, Zfp607b, Mad1l1, Wdr47, Wdr77, Cgref1, Rpl21, Dnajc24, Slk, Ntn3, Ssh3, Ppdpf, Aldoa, Psma4, Mrgbp, Galnt9, Ap2a2, Lmf1, Acot2, Klhl21, Usp9x, Slc6a9, Ppip5k1, L3hypdh,
Fah, Plekho1, Gtse1, Eif4g2, Micall1, Dpp8, Rab40c, Dffb, Mkrn2, Nherf1, Srp19, Snd1, Elk4, Qars1, Tbl3, Tfr2, Btaf1, H2ac13, Mon1b, Chkb, Ttc41, Otud4, Ankrd27, Trim27, Rad9b,
Dzank1, Cenph, Nod1, Psmd13, Cmtr1, Rbm27, Aifm2, Degs1, Wtap, Fam53a, Ankra2, Rsf1, Tbl2, Phf14, Ech1, Maf1, Arl15, Fdxacb1, Cinp, Shisa5, Gpatch11, Ezh2, Mrpl2, Commd1b, Nle1,
Tmem79, Gatc, Morc3, Xpo5, Zfp296, Blmh, Rpl36, Inka1, Stard4, Zzz3, Ankrd10, Arhgef6, Ndufaf3, Nr2f6, Josd1, Slc16a1, Kifc2, Polr2d, Gnpnat1, Rbfox2, Unc93b1, Dll4, Pcbp2, Atp6v0d1, Polr1g,
4933427D14Rik, Mafk, Sirt6, Lztr1, Klhl18, Ank1, Usp24, Polr2i, Triobp, Traf6, Grk6, Gorasp1, Cryz, Amdhd1, Bcorl1, Dcaf15, Smad4, Eaf1, Gna12, Glipr2, Cwc25, Zfp488, Slc16a3, Ckap5, Nqo2,
Rab22a, Ptpn6, Etf1, Slc38a3, Mief2, Lyrm7, Pole, Gpr143, Nkiras2, Rpl6, Akap10, Madd, Cep126, Pithd1, Zscan2, Trappc1, Fbxo45, Mphosph6, Sh3glb1, Gm21974, Mettl2, Heatr5b, Ptpn12, Dnajc1, Slc49a4,
Mrpl48, Trim44, Fam133b, Ankrd28, Dhx38, Dhfr, Polr3f, Nqo1, Traf5, Polh, Chtf18, Sirt3, Nup50, Ddx55, Fxr2, Fbxo42, Sfmbt1, Dclk2, Ptprj, L2hgdh, A930033H14Rik, Nprl3, Zfp566, Ube4a, H2bc7,
Zbtb20, Slc35e1, Mapk8ip3, Actn3, Atg9a, Prkcd, Ssc5d, Stbd1, Egfl7, Rnf139, Srcin1, Atp7b, Mylip, Pkp1, Bbs2, Igfals, Vrk2, Rps5, Xaf1, Wars1, Ripor1, Usp20, Aak1, Bzw2, Atp5mc2,
Mettl13, Chmp5, Sypl1, Suclg1, Rap1a, Pias4, Psmd3, Cyp51, Naa25, Dynll1, Brpf3, Fam120a, Thoc3, Casp7, Kxd1, Klc1, Cep41, Lsm14b, Rps19bp1, Mien1, Med31, Rprd2, Dr1, Bcl7c, Tsen54,
Zfand1, Smyd2, Slc25a38, Sh2d4a, Atg101, Cryba4, Zfp963, Mtres1, Ralgapa1, Rasl12, Camkk2, Tm2d3, Abhd17c, Necap1, Nfe2l1, Tmem62, Fancd2, Rad54l, Herc3, Syt2, Dmac1, Jcad, Tlcd1, Setd2, Cys1,
Safb, Ahnak, Eif3c, Ube2v1, Srsf4, Brip1, Chmp6, Samd8, Lap3, Cdr2, Ube2j1, Ctnnd1, Izumo4, Myl4, Marchf6, Sack1h, Uqcc2, Borcs8, Ncoa5, Zfp764l1, Sik2, Fbxl17, Tmc6, Ccl25, Klf5,
Acbd5, Arhgap10, Gmeb1, Ttll12, Dhdds, Umad1, Bop1, Ccar1, Tmub1, Aimp2, Prpf40a, Bclaf1, Dsc2, Rad50, Ears2, Brca2, Hadhb, Bet1l, Cdc14b, Arfip2, Rab8b, Fryl, Top1, Abhd14b, Cmss1,
Slc35f5, Zgrf1, Itprid2, Dpy19l1, Stard9, Angptl2, Ankrd16, Ctbs, Jmjd7, Zbtb6, Mpdu1, Nol10, Psmb1, Prodh, Retreg3, Uba3, Slc7a1, Tmem127, Romo1, Plekhg3, Acer2, Gipr, Gls, Cldn15, Polr3c,
Get4, Gm6658, Ro60, Dynll2, Lrrc63, Ascc2, Ndufaf8, Ermp1, Amacr, Zfp830, Ube2i, Retreg2, Rps3a1, Vezt, Prdx1, Impdh1, Gspt1, Aldh16a1, Ppp3ca, Ppia, Irf9, Birc3, Zfp507, Eif4g3, Islr2,
Mov10, Arl16, Hmg20a, Map1s, Ddhd1, Zfp740, Ttc16, Klf2, Atp11c, Ptprs, Lbr, Bcas3, Ssc4d, Adcy6, Snap23, Rexo1, Gpr137, Crip1, Thumpd3, Dek, Tnpo3, Homer3, Trim23, Ppp3cb, Cpne1,
Gm7008, Atp5po, Fam219b, Kyat1, Ctcf, Snx3, Chsy1, Map3k7, Ints11, Vps8, Atp6v0b, Srp14, Exoc7, Exd1, Itga4, Csnk2a1, Dbnl, Acyp1, Fkbp9, Rnmt, Itm2b, Pigw, Mtf1, Nat8f1, B9d1,
Prr14l, Syde2, Pip4k2b, Raly, Dohh, Ipo5, Tbcd, H2ac4, Zdhhc7, Cdc25a, Snapc3, Chd9, Rae1, Mettl22, Rab5if, Zfp524, Ubap2l, 4933406P04Rik, Paip2, Kcna4, Prkar1b, Pgap3, Tollip, Cdc14a, Prokr1,
B3gnt9, Mmadhc, Fuca1, Rpl37, Acp5, Pot1a, Pspc1, Crocc, Nfkbie, Slc3a2, Fem1c, Srrm1, Ranbp10, Nkapd1, Sgta, Srebf2, Sema4a, Slc2a4, Dcakd, Ppp1cb, Rit1, Rbbp6, Gck, Mrps11, Fzd7,
Hs3st6, Cdk11b, Wdr38, Ttc3, Hccs, Grhpr, Kif23, Eif3l, Mast2, Pxn, Ttll13, H2ac12, Med28, Cep55, Nsd3, Slc35g1, Fbxo5, Pus1, Slc40a1, Eva1c, Kdm4d, Elovl1, Mrto4, Dpy30, Epb41,
Lrrc24, Tada1, Acp6, Galnt10, Tln1, Plin2, Pfas, Rundc3a, Rnf135, Ythdf2, Chtf8, Fhip2a, Ttc38, Smg5, Cox7a1, Pcx, Zfp236, Eef1d, Mmp28, Apaf1, Ctdspl, Vwce, Trpm8, Ttc9c, Nfx1,
Zfp511, Ppp1r13l, Phax, Dedd, Ece2, Uhrf1, Ppp2r5a, Cenpo, Snapin, Btbd9, Eif4b, Ubr4, Ramp2, Sec31a, Cdca4, Ccdc18, Rhbdd2, Kat14, Toe1, Cks1b, Pnkd, 4833439L19Rik, Setd6, Usp38, Brat1,
Cnot3, Peak1, Endod1, Mtbp, Ssr4, Odr4, Gm29394, Coxfa4, Dvl1, Rnaseh2a, Sumf2, Taf12, Tep1, Abhd8, Odf2, Uvssa, Esd, Irf3, Spon2, Il10rb, Hdhd2, Fut8, Tmem41b, Gatd1, Tsr3,
Dscc1, Gsto2, Carnmt1, Bud23, Cog7, Rcn2, Lin54, Sgk1, Matr3, Aldh3a2, Tmem164, Zdhhc12, Mtnd2
